Adipose-L2-hAd2
Homo sapiens, Enrichr library Azimuth 2023

Set type: marker genes of a cell type
Resource: https://azimuth.hubmapconsortium.org/

Genes (9):
AC018616.1, ACACB, GHR, GPAM, KCNIP2-AS1, LRP1B, PDE3B, TENM3, TRHDE-AS1
